Organism: Homo sapiens
Source: miEAA, GO Annotations indirect mature

microRNAs (17):
hsa-let-7c-5p, hsa-miR-124-3p, hsa-miR-125a-3p, hsa-miR-127-3p, hsa-miR-155-5p, hsa-miR-206, hsa-miR-214-3p, hsa-miR-23a-3p, hsa-miR-26b-5p, hsa-miR-30a-3p, hsa-miR-320a-3p, hsa-miR-320c, hsa-miR-613, hsa-miR-615-3p, hsa-miR-625-3p, hsa-miR-93-5p, hsa-miR-96-5p

microRNA set: sterol homeostasis (GO:0055092)
